# ligand-modulated transcription factor activity

Organism: Mus musculus
Source: Gene Ontology annotations
Aspect: molecular function
Evidence codes: IEA electronic annotation; ISO sequence orthology; ISS sequence or structural similarity

A DNA-binding transcription factor activity regulated by binding to a ligand and that modulates the transcription of specific genes and gene sets. Examples include the lac and trp repressors in E.coli and steroid hormone receptors.

Genes annotated directly (3):
- Bach1 (BTB and CNC homology 1, basic leucine zipper transcription factor 1): enables, IEA; ISO
- Rora (RAR-related orphan receptor alpha): enables, ISS; IEA; ISO
- Rorc (RAR-related orphan receptor gamma): enables, ISO

Further genes annotated to more specific terms (58):
Nr3c1, Rxrg, Nr2c2, Pgr, Nr2e1, Nkx3-1, Rorb, Nr2f1, Nr5a2, Hnf4a, Nr1h5, Nr4a2, Paqr8, Nr2f2, Thra, Nr1d2, Thrb, Esr2, Pparg, Vdr, Nr1i3, Stat3, Nr2c1, Esrrg, Pou5f1,
Nr4a3, Nr1i2, Rarb, Nr2e3, Rara, Pde3a, Arnt, Nr2f6, Ahrr, Ppard, Nr1d1, Hnf4g, Nr1h4, Ar, Gper1, Abhd2, Ppara, Nr1h3, Esrrb, Nr5a1, Rxrb, Ahr, Srebf1, Rxra, Paqr7,
Nr6a1, Esrra, Esr1, Or51e2, Nr4a1, Rarg, Nr3c2, Nr1h2

Identifier: GO:0098531
Synonyms: direct ligand regulated sequence-specific DNA binding transcription factor activity; transcription factor activity, direct ligand regulated sequence-specific DNA binding
Parent terms: is a DNA-binding transcription factor activity
Child terms with annotated genes: nuclear receptor activity (60)
